# Brain Injuries

Organism: Rattus norvegicus
Source: Rat Genome Database disease ontology annotations
Evidence codes: IDA direct assay; IEP expression pattern; IMP mutant phenotype; ISO sequence orthology

Acute and chronic (see also BRAIN INJURIES, CHRONIC) injuries to the brain, including the cerebral hemispheres, CEREBELLUM, and BRAIN STEM. Clinical manifestations depend on the nature of injury. Diffuse trauma to the brain is frequently associated with DIFFUSE AXONAL INJURY or COMA, POST-TRAUMATIC. Localized injuries may be associated with NEUROBEHAVIORAL MANIFESTATIONS; HEMIPARESIS, or other focal neurologic deficits.

Genes annotated directly (251):
- Abcc8: treatment, IMP PMID:21107131
- Acan: IEP PMID:18511192
- Actr2: IEP PMID:22120305
- Adcyap1: IDA PMID:16689670
- Adra1a: IEP PMID:20974230
- Ager: IEP PMID:22491548; ISO PMID:22915134; ISO PMID:24859607
- Aif1: IEP PMID:19520144
- Aifm1: IEP PMID:12091479
- Akt1: IEP PMID:16234845
- Alb: ISO from CTD PMID:17188501
- Ambp: ISO PMID:14592616
- Ank3: IEP PMID:20557305
- Anp32a: IEP PMID:24385964
- Apaf1: IEP PMID:11567033
- Apbb1: IEP PMID:12707777
- Apex1: ISO from CTD PMID:11447995
- Apod: IEP PMID:10501208
- Apoe: ISO from GAD PMID:15118671
- App: ISO PMID:16300758
- Aqp4: IEP PMID:21083433; ISO PMID:21488209
- Asic1: ISO from CTD PMID:21307247
- Astn1: ISO from CTD PMID:14499481
- Atg12: IEP PMID:18059433
- Atp5pd: treatment, IDA PMID:26813465
- Avpr1a: IEP PMID:17244947
- Bad: IEP PMID:15941375
- Bax: treatment, IEP PMID:20888848
- Bcat1: IEP PMID:10686349
- Bcl2: IMP PMID:18093155 | treatment, IEP PMID:20888848
- Bdnf: IEP PMID:20544832; ISO from CTD PMID:15500971
- Becn1: IEP PMID:18500386; IEP PMID:24221859; ISO PMID:16874043; 1 more
- Birc5: IEP PMID:15453988
- Bmp6: IEP PMID:16388909
- Bmpr2 (bone morphogenetic protein receptor type 2): IEP PMID:9080432
- Bysl: IEP PMID:15305856
- C1qa: IEP PMID:23808389
- C3 (complement C3): IEP PMID:23808389
- Cask: IEP PMID:25089700
- Casp1: IEP PMID:17188500
- Casp12: severity, IEP PMID:14675152
- Casp3: treatment, IEP PMID:20888848
- Casp8: IEP PMID:15590916
- Cast: severity, IEP PMID:15307896
- Ccl2: IEP PMID:19210118; ISO from CTD PMID:21549006 | treatment, IMP PMID:11113322
- Ccl20: treatment, IEP PMID:22040257
- Ccr5: IEP PMID:24344922
- Cd14: ISO from CTD PMID:21549006
- Cd40: treatment, IDA PMID:23924471
- Cd40lg: IEP PMID:11755016 | treatment, IDA PMID:25972624
- Cdkn1a: IEP PMID:9914434; ISO from CTD PMID:40852845
- Cdkn1b: IEP PMID:21728064
- Cebpa: ISO PMID:19833158
- Cebpb: ISO PMID:19833158; ISO from CTD PMID:21549006
- Ces1d (carboxylesterase 1D): ISO from CTD PMID:23159883
- Cfb: ISO from CTD PMID:17474994
- Chrm2: ISO from CTD PMID:23159883
- Chrna7: ISO from CTD PMID:23159883
- Clec4e: ISO from CTD PMID:21549006
- Cnp: IEP PMID:20215974
- Comt: IEP PMID:17240060
- Crp: disease progression, ISO PMID:24456846
- Csf2: disease progression, IDA PMID:21515263
- Csf3: ISO from CTD PMID:21549006 | treatment, ISO PMID:24239694
- Cspg4: IEP PMID:19473238
- Cul5: IEP PMID:17010517
- Cxcl1: IEP PMID:19471279
- Cxcl10: ISO from CTD PMID:21549006
- Cxcl2: IEP PMID:19210118
- Cyp11a1: IEP PMID:16329132
- Cyp4f1: IEP PMID:18847377
- Dab2: IEP PMID:15774263
- Dnmt1: IEP PMID:19429151
- Dpysl2: IEP PMID:17402852
- Drd2: IDA PMID:18509630
- Dusp5: IEP PMID:12503083
- Eif2s1: IDA PMID:11526986
- Eif3e: treatment, IMP PMID:22960363
- Elk1: IDA PMID:15362724
- Eno2: ISO from CTD PMID:34533065
- Epas1: treatment, IDA PMID:22960363
- Epha4: ISO PMID:22318127
- Ephx2: ISO PMID:21075124
- Epo: IEP PMID:18093155; ISO from CTD PMID:20833152 | treatment, ISO PMID:23063952
- Epor: IEP PMID:18093155
- F2: severity, ISO PMID:21355766
- Fas: IEP PMID:16078565; ISO PMID:19107989
- Fgf2: ISO from CTD PMID:21269288
- Fmr1: IEP PMID:16510718
- Fos: ISO from CTD PMID:9630518
- Foxp1: treatment, IDA PMID:26842647
- G6pd: IEP PMID:18501200
- Gabrb3: ISO from CTD PMID:23159883
- Gabrg3: ISO from CTD PMID:23159883
- Gdnf: IEP PMID:18501516
- Gja1: treatment, IEP PMID:23485053
- Gja5: IEP PMID:21895483
- Gpx1: IEP PMID:15791111
- Grm8: ISO from CTD PMID:23159883
- Gsk3b: IEP PMID:22643085; ISO from CTD PMID:24675465
- Gsn: IEP PMID:14588109
- Hcn1 (hyperpolarization-activated cyclic nucleotide-gated potassium channel 1): IEP PMID:11726545
- Hmgb1: treatment, IMP PMID:22915134
- Hmgcr (3-hydroxy-3-methylglutaryl-CoA reductase): IMP PMID:18562561
- Hmox1: IEP PMID:23470432
- Hp: IEP PMID:23172820
- Hspa1a: ISO PMID:21549006
- Hspa1b: ISO from CTD PMID:21549006
- Hspa4: IEP PMID:22067617
- Hspb1: IEP PMID:11746764
- Htr7: IMP PMID:22465320
- Icam1: IEP PMID:16230799
- Ifnl3: ISO from CTD PMID:23159883
- Igf1: treatment, ISO PMID:9344566
- Igf2: IEP PMID:11123717
- Il10 (interleukin 10): ISO from CTD PMID:21549006 | severity, ISO PMID:23075771 | treatment, IDA PMID:23971414
- Il12rb2: ISO from CTD PMID:23159883
- Il13ra2: ISO from CTD PMID:23159883
- Il16 (interleukin 16): IEP PMID:17983426
- Il17rd: ISO from CTD PMID:23159883
- Il18: IMP PMID:17188500 | severity, ISO PMID:17188500
- Il18r1: ISO from CTD PMID:23159883
- Il1a (interleukin 1 alpha): IEP PMID:16024175; ISO from CTD PMID:21549006
- Il1b: IEP PMID:16024175; IEP PMID:17612572; IEP PMID:22503903; 1 more
- Il1r1: ISO from CTD PMID:21549006
- Il1rn: ISO from CTD PMID:25665855
- Il2: ISO from CTD PMID:23159883
- Il3: ISO PMID:20717122 | disease progression, IDA PMID:21515263
- Il31ra: ISO from CTD PMID:23159883
- Il4: IEP PMID:24519543
- Il5: IEP PMID:24602693 | treatment, IEP PMID:24530657
- Il6 (interleukin 6): IEP PMID:10027774; ISO from CTD PMID:19800810
- Il7: ISO from CTD PMID:23159883
- Il9r: ISO from CTD PMID:23159883
- Irf1: IEP PMID:12503083; ISO from CTD PMID:21549006
- Jak2: IMP PMID:21596098
- Jun: ISO from CTD PMID:21549006
- Kcnj10: IEP PMID:20861444
- Kdr: IEP PMID:21307798; IMP PMID:19733172
- Lep: IEP PMID:21276361
- Lsg1: ISO from CTD PMID:14499481
- Ly86: ISO from CTD PMID:21549006
- Mag: susceptibility, IMP PMID:17156367
- Map1b: IEP PMID:10906717
- Map1lc3a: IEP PMID:24221859
- Map2: IDA PMID:20568963; IEP PMID:21401443
- Map3k7: treatment, IEP PMID:27000704; IMP PMID:26100626; ISO PMID:33414375
- Mbl2: disease progression, ISO PMID:18183030
- Mbp: IDA PMID:18583256
- Mdm2: IEP PMID:15165363
- Mif: IEP PMID:15922484
- Mir132: ISO from CTD PMID:23159883
- Mir144: IEP PMID:25089700
- Mir153: IEP PMID:25089700
- Mir183: ISO from CTD PMID:23159883
- Mmp9: IDA PMID:16671440; ISO from CTD PMID:19631748 | treatment, IMP PMID:24661104
- Mpo: ISO from CTD PMID:23159883
- mt-Co2: IEP PMID:11686499
- Mt2: IEP PMID:15650329; ISO PMID:22363575
- Mt3 (metallothionein 3): IEP PMID:10218634; IEP PMID:10595827 | treatment, IDA PMID:16314047
- Myoc: IEP PMID:12799138
- Nfe2l2: IEP PMID:18787991; IEP PMID:25089700
- Ngb: severity, IEP PMID:21915648
- Ngfr: treatment, IDA PMID:23940017
- Nos2: IEP PMID:11526986
- Nox4: ISO from CTD PMID:36762617
- Nppb: ISO from CTD PMID:19803787; ISO PMID:23837838
- Npy: IEP PMID:23570732
- Nqo1: IEP PMID:18787991 | treatment, IEP PMID:20864352
- Nt5e: IEP PMID:21337375
- P2ry1 (purinergic receptor P2Y1): IEP PMID:19115395
- Palld: IEP PMID:12932445
- Parp1: ISO from CTD PMID:17640816
- Pawr: IEP PMID:11421591
- Pde4d (phosphodiesterase 4D): IEP PMID:23057870
- Pdgfa: IEP PMID:9645955
- Pdgfb: IEP PMID:9645955
- Pdgfra: IEP PMID:9645955
- Pdgfrb: IEP PMID:9645955
- Pecam1: IDA PMID:22658532
- Pglyrp1: ISO from CTD PMID:21549006
- Pgr: IEP PMID:23211561
- Phb1: IEP PMID:17518533
- Phb2 (prohibitin 2): IEP PMID:24566151
- Pias1: IEP PMID:21545521
- Ppara: IDA PMID:18562561
- Ppargc1a: ISO PMID:22642418 | treatment, IEP PMID:24345766
- Ppp3ca: IEP PMID:19751097; ISO from CTD PMID:14499481
- Prf1: ISO PMID:20537642
- Ptger3: IEP PMID:15234107
- Ptgs1: IEP PMID:11565600; ISO PMID:12005397; ISO PMID:19719848
- Ptgs2 (prostaglandin-endoperoxide synthase 2): IMP PMID:21866634; ISO from CTD PMID:12410334; ISO PMID:19719848
- Ptprz1: IEP PMID:12088737
- Rchy1: IEP PMID:21728064
- Reg3b: IEP PMID:19351265
- Rela: IEP PMID:18288455
- Ret: IEP PMID:18501516
- Rhoa: IEP PMID:17929039
- Robo1: IEP PMID:16262652; IEP PMID:26550694
- Robo2: IEP PMID:16262652
- Robo3: IEP PMID:16262652
- Rps27a: IEP PMID:17936732
- S100b: ISO from CTD PMID:11520488 | severity, ISO PMID:21976236
- Sele: IEP PMID:19107536
- Serpinc1: ISO from CTD PMID:21534203
- Serpinf1 (serpin family F member 1): IEP PMID:17709187 | treatment, ISO PMID:20142768
- Sirt1: treatment, IEP PMID:17970622
- Skp2: IEP PMID:19852587
- Slc18a3 (solute carrier family 18 member A3): IEP PMID:18848922
- Slit1: IEP PMID:16262652
- Slit2: exacerbates, IMP PMID:26550694
- Slit3: IEP PMID:16262652
- Snca: IEP PMID:25089700; ISO PMID:14637093
- Sncb: ISO PMID:14637093
- Sncg: ISO PMID:14637093
- Snw1 (SNW domain containing 1): IEP PMID:22965216
- Sod1: ISO PMID:16248885
- Sod2: ISO PMID:16248885; ISO from CTD PMID:24462953
- Sparc (secreted protein acidic and cysteine rich): IEP PMID:9704602
- Sstr2: IEP PMID:11879809
- Sstr3: IEP PMID:11879809
- Sstr4: IEP PMID:11879809
- Stat1: IMP PMID:21596098
- Stat3 (signal transducer and activator of transcription 3): IDA PMID:22145815; IDA PMID:22827467; IMP PMID:21596098
- Strn: IEP PMID:16351572
- Tardbp: ISO PMID:22101322
- Tf: IEP PMID:22538758
- Th: IEP PMID:21047500
- Thbd: onset, ISO PMID:17895610
- Ticam2: ISO from CTD PMID:21549006
- Timp1: IEP PMID:10719361
- Timp2 (TIMP metallopeptidase inhibitor 2): IEP PMID:10719361
- Tjp1: IEP PMID:19889224
- Tlr1: ISO from CTD PMID:21549006
- Tlr2: IEP PMID:18316784; ISO from CTD PMID:21549006
- Tlr4 (toll-like receptor 4): IEP PMID:18316784; ISO from CTD PMID:21549006
- Tlr9: ISO from CTD PMID:21549006
- Tnf: IMP PMID:10674461; ISO from CTD PMID:19800810
- Tnfrsf13b: ISO from CTD PMID:23159883
- Tnfrsf13c: ISO from CTD PMID:23159883
- Tnfrsf14: ISO from CTD PMID:23159883
- Tnfrsf1a: IEP PMID:17074049; ISO from CTD PMID:21549006
- Tnfsf10 (TNF superfamily member 10): ISO from CTD PMID:23159883
- Tnfsf12: ISO from CTD PMID:23159883
- Traf4: ISO from CTD PMID:23159883
- Trpm2: IEP PMID:20309649
- Uba52: IEP PMID:17936732
- Ucp2: ISO from CTD PMID:12858170; ISO PMID:12858170
- Vegfa: IEP PMID:12230324; ISO from CTD PMID:18065154
- Vegfb: IEP PMID:12230324
- Vim: IEP PMID:15527750; ISO PMID:19728994
- Xdh: treatment, IEP PMID:26528358

Further genes annotated to more specific terms (51):
- Adam10 (ADAM metallopeptidase domain 10)
- Ahr (aryl hydrocarbon receptor)
- Bid (BH3 interacting domain death agonist)
- Capn1 (calpain 1)
- Capn2 (calpain 2)
- Casp9 (caspase 9)
- Ccng1 (cyclin G1)
- Cd163 (CD163 molecule)
- Cd8a (CD8 subunit alpha)
- Cfl1 (cofilin 1)
- Cit (citron rho-interacting serine/threonine kinase)
- Ctnnb1 (catenin beta 1)
- Cxcl12 (C-X-C motif chemokine ligand 12)
- Cyp2d4 (cytochrome P450, family 2, subfamily d, polypeptide 4)
- Drd1 (dopamine receptor D1)
- Drd3 (dopamine receptor D3)
- Drd4 (dopamine receptor D4)
- Fto (FTO, alpha-ketoglutarate dependent dioxygenase)
- Fubp1 (far upstream element binding protein 1)
- Gnal (G protein subunit alpha L)
- Gria1 (glutamate ionotropic receptor AMPA type subunit 1)
- Hsp90aa1 (heat shock protein 90 alpha family class A member 1)
- Itgb1 (integrin subunit beta 1)
- Lama1 (laminin subunit alpha 1)
- Lamp2 (lysosome associated membrane protein 2)
- Lcn2 (lipocalin 2)
- Mapt (microtubule-associated protein tau)
- Mettl14 (methyltransferase 14, N6-adenosine-methyltransferase non-catalytic subunit)
- Mir155 (microRNA 155)
- Mmp2 (matrix metallopeptidase 2)
- Ncstn (nicastrin)
- Ngf (nerve growth factor)
- Nmnat1 (nicotinamide nucleotide adenylyltransferase 1)
- Nox1 (NADPH oxidase 1)
- Nr3c1 (nuclear receptor subfamily 3, group C, member 1)
- Ntrk2 (neurotrophic receptor tyrosine kinase 2)
- Ocln (occludin)
- Pde10a (phosphodiesterase 10A)
- Pdyn (prodynorphin)
- Phactr1 (phosphatase and actin regulator 1)
- Ppp3r1 (protein phosphatase 3, regulatory subunit B, alpha)
- Ppp3r2 (protein phosphatase 3, regulatory subunit B, beta)
- Psen1 (presenilin 1)
- Ptger2 (prostaglandin E receptor 2)
- Pycard (PYD and CARD domain containing)
- Sox2 (SRY-box transcription factor 2)
- Tgfb1 (transforming growth factor, beta 1)
- Tp53 (tumor protein p53)
- Tph2 (tryptophan hydroxylase 2)
- Ube4b (ubiquitination factor E4B)
- Wnt3a (Wnt family member 3A)

Identifier: DOID:9000998
Synonyms: Acute Brain Injuries; Acute Brain Injury; Brain Injury; Brain Laceration; Brain Lacerations; Focal Brain Injuries
Parent terms: is a Craniocerebral Trauma; is a brain disease
Child terms with annotated genes: traumatic brain injury (71); brain compression (1); Diffuse Brain Injuries (2); Chronic Brain Injury (2)
